GO term: co-transcriptional mRNA 3'-end processing, cleavage and polyadenylation pathway
Species: Caenorhabditis elegans
Database: Gene Ontology annotations
Description: Any process involved in transcription termination-coupled 3' processing of RNA polymerase II mRNA transcripts by the 3' end cleavage and addition of a poly(A) tail.
Identifier: GO:0180010
Synonyms: cotranscriptional 3' processing of RNA polymerase II mRNA transcripts
Parent terms: is a mRNA 3'-end processing; is a co-transcriptional RNA 3'-end processing, cleavage and polyadenylation pathway
Aspect: biological process
Evidence codes: IBA biological aspect of ancestor

Genes annotated directly (2):
- ssup-72 (RNA polymerase II subunit A C-terminal domain phosphatase ssup-72): involved in, IBA
- suf-1 (Suppressor of forked domain-containing protein): involved in, IBA
